miR-194-5p
Homo sapiens, LncTarD

Positively regulated targets (1):
- NEAT1 (nuclear paraspeckle assembly transcript 1): Acute myeloid leukemia, DNA methylation, cell proliferation(+);cell migration(+);cell invasion(+);cancer progression(-); PMID 32179410
